PD227791
Homo sapiens, Probes & Drugs

Targets (5):
- AMPC: biochemical pActivity 5.85
- CAWG_05553: cellular pActivity 5.67
- KMT2A (lysine methyltransferase 2A): biochemical pActivity 4.4
- MEN1 (menin 1): biochemical pActivity 4.4
- RORC (RAR related orphan receptor C): biochemical pActivity 4.78
